Set: septal
Species: Homo sapiens
Database: Harmonizome dataset GeneRIF Biological Term Annotations
Set type: biological term
Association: gene-biological term associations from literature-supported statements describing functions of genes
Measurement: association by literature curation

Genes (56):
IGF2, MTRR, BMP4, FXN, TBX18, NFATC1, MTHFR, CRIPTO, MIR181C, TLL1, ACTC1, MIR1-1, PSEN1, TNNI3, FOXH1, FLT1, NPPA, CCL5, TNNT2, TBX1, GATA6, NKX2-5, TBX20, TBX5, MYH3,
IRX4, TBX2, F2, VEGFA, PITX2, ABCB1, GATA4, MYH7, ADRB1, SCN5A, IGF1R, SIRT1, RTN4, MMP9, NOTCH1, BMPR2, MMP2, NPPB, CRELD1, ROCK2, SUMO1, HGF, MYH6, SALL4, PTPN11,
SLC6A4, TYMS, SMAD4, AVP, ABCG2, KDR
